# Combined deficiency of factor V and factor VIII

Organism: Homo sapiens
Source: Orphanet rare diseases and associated genes

A rare inherited bleeding disorder due to the reduction in activity and antigen levels of both factor V (FV) and factor VIII (FVIII) and characterized by mild-to-moderate bleeding symptoms.

Associated genes (2):
- LMAN1 (lectin, mannose binding 1): disease-causing germline mutation(s) (loss of function), PMID:9546392 PMID:16304051
- MCFD2 (multiple coagulation factor deficiency 2, ER cargo receptor complex subunit): disease-causing germline mutation(s), PMID:12717434 PMID:16304051

Identifier: ORPHA:35909
Parent terms: is a Rare hemorrhagic disorder due to a constitutional coagulation factors defect
